Organism: Homo sapiens
Source: miEAA, miRWalk GO mature

microRNAs (130):
hsa-miR-615-3p hsa-miR-23b-3p hsa-miR-128-3p hsa-miR-378c hsa-miR-29b-3p hsa-miR-296-3p hsa-miR-9-5p hsa-miR-605-5p hsa-miR-15a-5p hsa-miR-502-3p hsa-miR-1229-3p hsa-miR-423-3p hsa-miR-129-5p hsa-miR-484 hsa-miR-1-3p hsa-miR-149-5p hsa-miR-16-5p hsa-let-7e hsa-miR-26a-5p hsa-miR-26b-5p hsa-miR-93-5p hsa-miR-103a-3p hsa-miR-505-3p hsa-miR-1226-3p hsa-miR-503-5p
hsa-miR-93-3p hsa-miR-3619-5p hsa-miR-33a-5p hsa-miR-941 hsa-miR-331-3p hsa-miR-324-5p hsa-miR-1296-5p hsa-miR-218-5p hsa-miR-19b-3p hsa-miR-222-3p hsa-miR-17-3p hsa-let-7e-5p hsa-miR-642a-5p hsa-miR-590-3p hsa-let-7d hsa-miR-342-3p hsa-miR-27b-3p hsa-miR-98-5p hsa-miR-328-3p hsa-miR-145-5p hsa-miR-326 hsa-miR-192-5p hsa-miR-155-5p hsa-miR-361-5p hsa-let-7b-5p
hsa-miR-20a-5p hsa-miR-107 hsa-miR-101-3p hsa-miR-374b-5p hsa-miR-148b-3p hsa-miR-18a-5p hsa-miR-760 hsa-miR-877-3p hsa-miR-1909-5p hsa-miR-24-3p hsa-miR-150-5p hsa-miR-10a-5p hsa-miR-769-5p hsa-miR-99a-5p hsa-miR-125b-5p hsa-miR-320a-3p hsa-miR-92b-3p hsa-miR-30d-5p hsa-miR-935 hsa-miR-17-5p hsa-miR-25-3p hsa-miR-30b-5p hsa-let-7a-5p hsa-miR-183-5p hsa-miR-221-3p
hsa-miR-133a-3p hsa-miR-30a-5p hsa-miR-378a-3p hsa-miR-335-5p hsa-miR-15b-5p hsa-miR-132-3p hsa-miR-652-3p hsa-miR-99b-3p hsa-miR-454-3p hsa-miR-3157-5p hsa-miR-214-3p hsa-miR-196a-5p hsa-miR-20b-5p hsa-miR-21-5p hsa-miR-193b-3p hsa-miR-324-3p hsa-miR-185-5p hsa-miR-142-3p hsa-miR-32-5p hsa-miR-30e-5p hsa-let-7g hsa-miR-215-5p hsa-miR-18b-5p hsa-miR-378a-5p hsa-miR-100-5p
hsa-miR-877-5p hsa-miR-7-5p hsa-miR-455-3p hsa-miR-181a-5p hsa-miR-181b-5p hsa-miR-130b-3p hsa-miR-23a-3p hsa-miR-375-3p hsa-miR-744-5p hsa-let-7i hsa-miR-124-3p hsa-miR-4326 hsa-miR-106b-5p hsa-miR-96-5p hsa-miR-186-5p hsa-miR-92a-3p hsa-miR-421 hsa-miR-122-5p hsa-let-7i-5p hsa-miR-30c-5p hsa-miR-224-5p hsa-miR-204-5p hsa-miR-423-5p hsa-miR-125a-5p hsa-miR-191-5p
hsa-miR-330-5p hsa-miR-10b-5p hsa-miR-18a-3p hsa-miR-34a-5p hsa-miR-340-5p

microRNA set: GO0043687 post translational protein modification
